GOBP_REGULATION_OF_PROTEIN_MONOUBIQUITINATION
Homo sapiens, MSigDB 2026.2.Hs, GO biological process

regulation of protein monoubiquitination

Exact source: GO:1902525

Members (5):
- BIRC2 (baculoviral IAP repeat containing 2)
- FANCM (FA complementation group M)
- PDCD6 (programmed cell death 6)
- PEF1 (penta-EF-hand domain containing 1)
- UBB (ubiquitin B)
